ZNF671 human tf ARCHS4 coexpression
Homo sapiens, Enrichr library ARCHS4 TFs Coexp

Set type: genes whose expression correlates most with the named gene across public RNA-seq samples
Resource: http://amp.pharm.mssm.edu/archs4

Genes (299):
AAR2, ABCF3, AC005086.1, AC009950.1, AC013410.1, AC016894.1, AC066615.1, AC073551.1, AC097711.1, AC110299.5, AC110926.4, ACBD4, ACSS1, ACTR3P2, ADGRB3, ADGRD2, AIRE, AL365202.1, ANKRD12, ANXA2R, AOX2P, AP1G1, APOC1P1, ARHGDIB, ARHGEF6,
ARL4AP1, ARMCX6, ARRDC5, ASB3, ATG4A, ATP5PDP4, B4GALT6, BACH2, BBX, BEAN1, BEST3, BNIP3P18, BTF3P12, C10orf67, C3orf38, C3orf86P, CABLES2, CBX3P5, CCDC163, CCDC200, CD48, CD74, CGGBP1, CH17-39B16.1, CLEC20A,
CNOT6L, CNTRL, COLQ, CREM, CROCCP4, CTD-2102P23.1, CTD-2192J16.17, CTD-3006G17.2, CTD-3105H18.18, CTSLP2, CYCSP38, CYFIP2, CYLD, DACT1, DAOA, DBIL5P2, DCP1B, DDX19A, DNAJC17, DOCK8-AS1, DTNBP1, EEF1GP1, EEF1GP8, EIF2B4, EIF3EP2,
EIF3I, ELP2, EOLA1, ERAP1, EXOC2, FAHD2P1, FAM185BP, FAM24B, FASTKD2, FDPSP7, FDPSP8, FGF16, FHIT, FNTA, FOXL2NB, FTH1P22, GAPDHP23, GAPT, GIMAP5, GLB1, GNG2, GPR174, GPX6, GSAP, HIGD1AP16,
HLA-L, HMGN2P18, HSPA13, HTR3C, HYAL4, ICAM2, IDNK, IGHV5-78, IGLL1, IKBKE, IL23R, IL2RG, IMMP2L, IMMTP1, INTS4P1, JAK3, JRKL, KB-1396H2.2, KPNA6, KRT18P40, LAPTM5, LGSN, LMO2, LONP2, LRRFIP1,
LUZP6, LYRM7, MATN1, MCTP2, MDP1, METTL21EP, MFSD11, MIOS, MRGPRX3, MRPL53P1, MRPS31P5, MTERF3, MTMR8, NANOGNB, NAPEPLD, NCKAP1L, NDUFAF7, NDUFV2P1, NPM1P25, NPM1P37, NSUN5P1, OR6R2P, OTUD6A, PCSK7, PDCL3P3,
PDCL3P4, PGAM1P7, PHAF1, PHF2, PHF2P2, PIGB, PIK3CG, PLRG1, PMS2, PMS2P3, POLR2J2, PPWD1, PRAMEF14, PRDM9, PRDX1P1, PRKAG1, PRKCQ, PRKG2, PRORP, PWP1, RAG2, RAPGEF6, RASA2, RBM23, RBM5,
RHBDD1, RIOX1, RNF7P1, RP1-102E24.9, RP1-130L23.1, RP1-140J1.4, RP1-217P22.2, RP11-104G3.2, RP11-104G3.7, RP11-118D22.3, RP11-129B9.2, RP11-204M4.2, RP11-262H14.11, RP11-266L9.1, RP11-309P22.1, RP11-311P8.2, RP11-318K12.3, RP11-339B21.8, RP11-366M4.15, RP11-397E7.4, RP11-407P2.1, RP11-435P24.2, RP11-475I24.9, RP11-488L18.1, RP11-490G8.1,
RP11-529K1.3, RP11-571F15.3, RP11-613C6.4, RP11-674I16.2, RP11-705C15.2, RP11-759F5.1, RP11-760D2.13, RP11-83A24.1, RP11-841C19.1, RP11-98J23.2, RP3-449O17.1, RP4-809F4.1, RPL12P17, RPL21P110, RPL23AP51, RPL23AP89, RPL23AP96, RPL3P11, RPS15AP6, RPS2P45, RPSAP16, RRAGB, SDAD1, SDHAF2, SDHD,
SELL, SEPTIN6, SETP21, SLAMF1, SLC22A14, SLC25A43, SLC2A5, SLC35E2A, SLFN13, SMG1P5, SNX20, SP110, SPDYE15, SPDYE17, SPDYE3, SPDYE8, SPRN, SPSB3, SSBP2, SSX6P, ST7, STAG3L2, STK24P1, TAF1L, TANK,
TBC1D13, TBC1D15, TBC1D29P, TIA1, TIGIT, TLE1P1, TMC3, TNFSF10, TNFSF11, TOP2B, TP53INP1, TRAV10, TRAV19, TRAV2, TRBV5-1, TREX1, TRIM46, TRIM49, TRMT10B, TSPYL2, TTC34, UFM1, UTP25, VPREB3, WDR33,
YJU2B, YWHAZP7, ZBTB17, ZC3H12D, ZC3HC1, ZFP30, ZNF101, ZNF18, ZNF253, ZNF329, ZNF418, ZNF500, ZNF549, ZNF567, ZNF585A, ZNF653, ZNF658, ZNF681, ZNF700, ZNF814, ZNF83, ZNF831, ZPBP2, ZRANB2
